Lethality Throughout Fetal Growth And Development, Complete Penetrance MP:0011099
Mus musculus, Enrichr library MGI Mammalian Phenotype Level 4 2024

Set type: genes associated with a phenotype
Resource: http://www.informatics.jax.org/

Genes (252):
Gbe1, Cul3, Ly6e, Tctn1, Virma, Dnmt3b, Nrbp1, Supt3, Coq4, Myl2, Parva, Ramp2, Pam, Il6st, Psen1, Tbx2, Mcm4, Calr, Pde2a, Gabpa, Med23, Col4a2, Jun, Itgb1, Hgf, Met,
Serpinc1, Mab21l2, Adm, Tbx3, Ikbkb, Kat6a, Slk, Tbk1, Crkl, Slc20a1, Stim1, Shmt2, Pkd2, Runx2, Myb, Ctbp2, Pak1ip1, Nfatc1, Zbtb7a, Kmt2a, Ryr1, Brd1, S1pr1, Cited2, Pax3,
Meis2, Wt1, Gata1, Grhl2, Tie1, Nog, Hhex, Ubc, Kitl, Tulp3, Smn1, Ift38, Raf1, Runx1, Med31, Tsc2, Tmod3, Rb1cc1, Tmem231, Sel1l, Pcbp2, Mks1, Rb1, Fgfr1, Hs6st1,
L3mbtl2, Piezo1, Sufu, Ambra1, Dync2i2, Cnnm2, Blm, Grk2, ERVFRD-1, Adgrl2, WASHC2A, Wdr19, Kidins220, Mapk14, Foxp1, Morf4l1, Traf2, Thoc1, Sbds, Ate1, Epor, Ift140, Cnot4, Arhgef7, Bmpr2,
Epas1, Epo, Phox2b, Shox2, Xrcc4, Stag1, Vegfc, Hbb, Jarid2, Sox4, Dicer1, Brd7, Hoxa13, Tnf, Apaf1, Mthfd2, Lig4, Intu, Gfi1b, Bap1, Lama5, C1galt1, Dnajc8, Pkd1l1, Men1,
Lsr, Setd5, Npm1, Nfat5, Smarcd3, Pitx2, Rasa3, Ncor2, Cdk13, Plvap, Elp2, Sec24b, Pou2f1, Spi1, Lig1, Mtf1, Spen, Pigf, Pole3, Atg13, Ncoa6, Gsk3b, Casz1, Rela, Pcnt,
Osr1, Ggnbp2, Jak2, Eif3h, Mrtfb, Calcrl, Prox1, Ntn1, Fes, Klf3, Foxm1, Gjb2, Mideas, Cul7, Mfn2, Adgra2, Ncor1, Gab1, Tgfbr3, Thap1, Klf1, Mecom, Jup, Tcea1, Megf8,
Map3k4, Trim71, Cilk1, Ybx1, E2f3, Adamts3, Meis1, Vezf1, Arih2, Cdh5, Gsn, Nedd4, B9d1, Elavl1, Dnttip1, Fuz, Otub1, Cbfb, Ube4b, Rictor, Ikzf1, Fras1, Pkd1, Sar1b, Tacc3,
Slc39a8, Sptbn1, Cep57, Vegfa, Cacna1c, Mosmo, Flna, Smg1, Sox18, Crls1, Asxl1, Glrx3, Zfpm2, Rab21, Flvcr1, Myh10, Tlk2, Palld, Bmp10, Gata4, Slc13a4, Lhx2, Atg101, Insm1, Col4a1,
Pbx1, Rxra, Nadk2, Nf1, Pbrm1, Gpatch1, Kit, Stk11, Pknox1, Katnb1, Senp1, Tab1, Atmin, Vps25, Picalm, Nprl3, Klf2, Actn2, Foxf1, Rnf4, Sptan1, Slc2a1, Mmachc, Pros1, Ezh2,
Cripto
